Organism: Homo sapiens
Source: Probes & Drugs

Targets (4):
- PTGIS (prostaglandin I2 synthase): biochemical pActivity 4.0
- PTGS1 (prostaglandin-endoperoxide synthase 1): biochemical pActivity 5.0
- PTGS2 (prostaglandin-endoperoxide synthase 2): biochemical pActivity 5.0
- TBXAS1 (thromboxane A synthase 1): inhibitor; biochemical pActivity 8.5

Compound: PIRMAGREL
